Organism: Canis lupus familiaris
Source: Gene Ontology annotations
Aspect: biological process
Evidence codes: IEA electronic annotation

Genes annotated directly (1):
- CXCL13 (C-X-C motif chemokine ligand 13): involved in, IEA

GO term: negative regulation of endothelial cell chemotaxis to fibroblast growth factor
Any process that stops, prevents or reduces the frequency, rate or extent of endothelial cell chemotaxis to fibroblast growth factor.
Identifier: GO:2000545
Parent terms: is a negative regulation of cell chemotaxis to fibroblast growth factor; is a regulation of endothelial cell chemotaxis to fibroblast growth factor; is a negative regulation of endothelial cell chemotaxis
Regulates: negatively regulates endothelial cell chemotaxis to fibroblast growth factor
